# signaling receptor complex adaptor activity

Organism: Gallus gallus
Source: Gene Ontology annotations
Aspect: molecular function
Evidence codes: IBA biological aspect of ancestor; IEA electronic annotation

The binding activity of a molecule that provides a physical support for the assembly of a multiprotein receptor signaling complex.

Genes annotated directly (2):
- SORBS1 (sorbin and SH3 domain containing 1): enables, IBA; IEA
- GRB10 (growth factor receptor bound protein 10): enables, IBA; IEA

Genes annotated directly: enables, IBA (5):
GNB1 GNB3 GNB4 GNB5 MAPK8IP3

Genes annotated directly: enables, IEA (6):
CDH5 LDLRAP1 LOC107051846 LRRK2 NUP62CL SH2B3

Further genes annotated to more specific terms (14):
SH2B1 SHANK3 GAB2 STAP1 DOK2 SHANK2 IRS4 FRS2 TRADD FRS3 GRB2 A0A8V0YJ50 SHC1 HOMER2

Identifier: GO:0030159
Synonyms: receptor signaling complex adaptor activity; receptor signaling complex scaffold activity; receptor signaling complex scaffold protein activity; receptor signalling complex adaptor activity; receptor signalling complex scaffold activity
Parent terms: is a signaling adaptor activity
Child terms with annotated genes: transmembrane receptor protein tyrosine kinase adaptor activity (13); synaptic receptor adaptor activity (3)
